utilization of nitrogen source: increased
Candida albicans SC5314, Candida Genome Database phenotype annotations

The ability to utilize the specified compound as a source of nitrogen.

Genes whose perturbation gives this phenotype (1):
- SAP2 (Sap2p): overexpression, heterozygous diploid, classical genetics, BSA medium, increased growth utilizing protein (BSA) as the nitrogen source PMID:9720053
